Organism: Rattus norvegicus
Source: Rat Genome Database, Mammalian Phenotype annotations

Genes whose perturbation gives this phenotype (1):
- Myc (MYC proto-oncogene, bHLH transcription factor): PMID:22842522

Phenotype: increased cellular glucose import
increased ability of a cell to take in glucose from the environment
Identifier: MP:0003927
Synonyms: enhanced cellular glucose import; improved cellular glucose uptake
Parent terms: is a abnormal cellular glucose uptake
